Organism: Homo sapiens
Source: Orphanet rare diseases and associated genes

Associated genes (1):
- GPC6 (glypican 6): disease-causing germline mutation(s) (loss of function), PMID:19481194

Disease: Autosomal recessive omodysplasia
Identifier: ORPHA:93329
Parent terms: is a Omodysplasia
